Organism: Homo sapiens
Source: Enrichr library Enrichr Users Contributed Lists 2020
Set type: gene lists contributed by users
Resource: https://maayanlab.cloud/Enrichr

Up-regulated or higher (61):
BDKRB2, BIRC3, BST2, CCL2, CCL5, CX3CL1, CXCL10, CXCL11, CYLD, DDX60, DHX58, DTX3L, DUSP10, EPSTI1, GBP1, GBP2, GBP3, HERC6, ICAM1, IFI35, IFI44, IFI44L, IFIH1, IFIT1, IFIT1B,
IFIT2, IFIT3, IFITM2, IFITM3, IRF1, IRF7, ISG15, JAG1, KLF10, LAMP3, LIF, LYN, MX1, MX2, NMI, OASL, PARD6B, PLSCR1, PMAIP1, PML, RSAD2, RTP4, SAMD9L, SAMHD1, SDC4,
SP110, TLR3, TMEM140, TRANK1, TRIB1, TXNIP, USP18, USP41P, VCAM1, WFDC5, XAF1

Set: Temsirolimus-Down Sars-Cov-2-S3-4
